# athymia

Organism: Rattus norvegicus
Source: Rat Genome Database, Mammalian Phenotype annotations

absence of the primary lymphoid organ

Genes whose perturbation gives this phenotype (1):
- Foxn1 (forkhead box N1): PMID:8790387

Identifier: MP:0000705
Synonyms: Absence of Thymus; absent thymus; athymic
Parent terms: is a abnormal thymus morphology
